Factor: Myt1 (myelin transcription factor 1)
Species: Mus musculus
Database: ChIP-Atlas target genes
Method: ChIP-seq peaks within 1 kb of the transcription start site, averaged over public experiments; at most 1,000 genes are listed

Genes ranked by mean peak score (77):
- Sox2 (SRY (sex determining region Y)-box 2)
- Hes1 (hes family bHLH transcription factor 1)
- Nwd1 (NACHT and WD repeat domain containing 1)
- Zcchc24 (zinc finger, CCHC domain containing 24)
- Cbx5 (chromobox 5)
- Gm13290 (predicted gene 13290)
- Gm13289 (predicted gene 13289)
- Gm13285 (predicted gene 13285)
- Rbpms2 (RNA binding protein with multiple splicing 2)
- Ppargc1a (peroxisome proliferative activated receptor, gamma, coactivator 1 alpha)
- Six5 (sine oculis-related homeobox 5)
- Asmt (acetylserotonin O-methyltransferase)
- Notch2 (notch 2)
- Yap1 (yes-associated protein 1)
- Pou2f1 (POU domain, class 2, transcription factor 1)
- Col23a1 (collagen, type XXIII, alpha 1)
- Tcf7l1 (transcription factor 7 like 1 (T cell specific, HMG box))
- Bcl2l12 (BCL2 like 12)
- Serpinh1 (serine (or cysteine) peptidase inhibitor, clade H, member 1)
- Peg12 (paternally expressed 12)
- Foxc1 (forkhead box C1)
- Trabd2b (TraB domain containing 2B)
- Atxn7l1 (ataxin 7-like 1)
- Fzd7 (frizzled class receptor 7)
- Creb3l2 (cAMP responsive element binding protein 3-like 2)
- Cfap97d2 (CFAP97 domain containing 2)
- Tob2 (transducer of ERBB2, 2)
- Sox4 (SRY (sex determining region Y)-box 4)
- Slc4a2 (solute carrier family 4 (anion exchanger), member 2)
- Erdr1x (erythroid differentiation regulator 1 x)
- Tcf19 (transcription factor 19)
- Cchcr1 (coiled-coil alpha-helical rod protein 1)
- Tmod2 (tropomodulin 2)
- Ajuba (ajuba LIM protein)
- Klf9 (Kruppel-like transcription factor 9)
- Pin1 (peptidyl-prolyl cis/trans isomerase, NIMA-interacting 1)
- Ndufa6 (NADH:ubiquinone oxidoreductase subunit A6)
- Gldc (glycine decarboxylase)
- Foxc2 (forkhead box C2)
- Zfpm2 (zinc finger protein, multitype 2)
- Ezh2 (enhancer of zeste 2 polycomb repressive complex 2 subunit)
- Acoxl (acyl-Coenzyme A oxidase-like)
- Arid1a (AT-rich interaction domain 1A)
- Nacc2 (nucleus accumbens associated 2, BEN and BTB (POZ) domain containing)
- Polg (polymerase (DNA directed), gamma)
- Myh14 (myosin, heavy polypeptide 14)
- Ntn1 (netrin 1)
- Arhgef12 (Rho guanine nucleotide exchange factor 12)
- Arhgap42 (Rho GTPase activating protein 42)
- Pradc1 (protease-associated domain containing 1)
- Cct7 (chaperonin containing TCP1 subunit 7)
- Mis18bp1 (MIS18 binding protein 1)
- Accs (1-aminocyclopropane-1-carboxylate synthase (inactive))
- Nfatc2 (nuclear factor of activated T cells, cytoplasmic, calcineurin dependent 2)
- Zup1 (zinc finger containing ubiquitin peptidase 1)
- Dusp12 (dual specificity phosphatase 12)
- Atf6 (activating transcription factor 6)
- Zfp870 (zinc finger protein 870)
- Pcna (proliferating cell nuclear antigen)
- Bche (butyrylcholinesterase)
- Mcm3 (minichromosome maintenance complex component 3)
- Ndufaf5 (NADH:ubiquinone oxidoreductase complex assembly factor 5)
- Esf1 (ESF1 nucleolar pre-rRNA processing protein homolog)
- Cct4 (chaperonin containing TCP1 subunit 4)
- Pi4k2b (phosphatidylinositol 4-kinase type 2 beta)
- Clip1 (CAP-GLY domain containing linker protein 1)
- Tcea1 (transcription elongation factor A (SII) 1)
- Ccdc61 (coiled-coil domain containing 61)
- Fgd4 (FYVE, RhoGEF and PH domain containing 4)
- Fez1 (fasciculation and elongation protein zeta 1)
- Dynlt1b (dynein light chain Tctex-type 1B)
- Smarca2 (SWI/SNF related BAF chromatin remodeling complex subunit ATPase 2)
- Pipox (pipecolic acid oxidase)
- Zfp36l1 (zinc finger protein 36, C3H type-like 1)
- Agmo (alkylglycerol monooxygenase)
- Sfi1 (Sfi1 homolog, spindle assembly associated (yeast))
- Gtf2i (general transcription factor II I)
